Organism: Homo sapiens
Source: Enrichr library GWAS Catalog 2025
Set type: genes mapped to variants associated with a trait
Resource: https://www.ebi.ac.uk/gwas

Genes (13):
ADGRL4, BRINP1, CADM2, CSMD3, DLG2, EMCN, FAR1, FTO, NEBL, PRORP, RAD51B, SPON1, VGLL3

Gene set: RESPONSE TO TNF INHIBITOR IN RHEUMATOID ARTHRITIS (CHANGE IN SWOLLEN 28-JOINT COUNT)
